embryonic skeletal system morphogenesis
Homo sapiens, Harmonizome dataset GO Biological Process Annotations 2015

The process in which the anatomical structures of the skeleton are generated and organized during the embryonic phase. (Gene Ontology, GO_0048704)

Link: http://amigo.geneontology.org/amigo/term/GO:0048704
Set type: biological process

Genes (82):
- EIF4A3 (eukaryotic translation initiation factor 4A3)
- HOXA11 (homeobox A11)
- OSR1 (odd-skipped related transcription factor 1)
- MEN1 (menin 1)
- SATB2 (SATB homeobox 2)
- NOG (noggin)
- HOXB1 (homeobox B1)
- DLX2 (distal-less homeobox 2)
- ALX1 (ALX homeobox 1)
- PCGF2 (polycomb group ring finger 2)
- HOXB8 (homeobox B8)
- HOXA3 (homeobox A3)
- MYCN (MYCN proto-oncogene, bHLH transcription factor)
- HOXA7 (homeobox A7)
- PRRX2 (paired related homeobox 2)
- RUNX2 (RUNX family transcription factor 2)
- MEGF8 (multiple EGF like domains 8)
- BMP7 (bone morphogenetic protein 7)
- HOXB3 (homeobox B3)
- ZEB1 (zinc finger E-box binding homeobox 1)
- MYF5 (myogenic factor 5)
- HOXB7 (homeobox B7)
- HOXA6 (homeobox A6)
- HOXD10 (homeobox D10)
- HOXD11 (homeobox D11)
- HOXC11 (homeobox C11)
- MMP14 (matrix metallopeptidase 14)
- TWIST2 (twist family bHLH transcription factor 2)
- HOXA4 (homeobox A4)
- HOXB2 (homeobox B2)
- TWIST1 (twist family bHLH transcription factor 1)
- GLI3 (GLI family zinc finger 3)
- IRX5 (iroquois homeobox 5)
- TBX15 (T-box transcription factor 15)
- HOXD3 (homeobox D3)
- CTNNB1 (catenin beta 1)
- TGFBR2 (transforming growth factor beta receptor 2)
- FGFR2 (fibroblast growth factor receptor 2)
- SMAD3 (SMAD family member 3)
- HSPG2 (heparan sulfate proteoglycan 2)
- HOXA5 (homeobox A5)
- HOXB4 (homeobox B4)
- FLVCR1 (FLVCR choline and heme transporter 1)
- AXIN1 (axin 1)
- ALX3 (ALX homeobox 3)
- TGFBR1 (transforming growth factor beta receptor 1)
- GSC (goosecoid homeobox)
- GAS1 (growth arrest specific 1)
- SIX4 (SIX homeobox 4)
- SHOX2 (SHOX homeobox 2)
- PRRX1 (paired related homeobox 1)
- DLG1 (discs large MAGUK scaffold protein 1)
- EYA1 (EYA transcriptional coactivator and phosphatase 1)
- GNAS (GNAS complex locus)
- OSR2 (odd-skipped related transciption factor 2)
- WDR19 (WD repeat domain 19)
- MDFI (MyoD family inhibitor)
- FUZ (fuzzy planar cell polarity protein)
- BMP4 (bone morphogenetic protein 4)
- SOX11 (SRY-box transcription factor 11)
- COL11A1 (collagen type XI alpha 1 chain)
- TFAP2A (transcription factor AP-2 alpha)
- WNT9B (Wnt family member 9B)
- HOXB5 (homeobox B5)
- ALX4 (ALX homeobox 4)
- HOXC9 (homeobox C9)
- HOXB6 (homeobox B6)
- TBX1 (T-box transcription factor 1)
- COL2A1 (collagen type II alpha 1 chain)
- HYAL1 (hyaluronidase 1)
- WNT9A (Wnt family member 9A)
- SIX1 (SIX homeobox 1)
- ASXL2 (ASXL transcriptional regulator 2)
- GRHL2 (grainyhead like transcription factor 2)
- PDGFRA (platelet derived growth factor receptor alpha)
- SETD2 (SET domain containing 2, histone lysine methyltransferase)
- SMAD2 (SMAD family member 2)
- MMP16 (matrix metallopeptidase 16)
- SIX2 (SIX homeobox 2)
- DSCAML1 (DS cell adhesion molecule like 1)
- HOXD9 (homeobox D9)
- NODAL (nodal growth differentiation factor)
